Satellite glial cell, Nerve
Mus musculus, CellMarker 2.0

Papers: Profiling sensory neuron microenvironment after peripheral and central axon injury reveals key pathways for neural repair. eLife 2021 (PMID 34586065)
Tissue: Nerve
Condition: normal

Marker genes (5):
- Cadh19: experiment (PMID 34586065)
- Gfap (glial fibrillary acidic protein): experiment (PMID 34586065)
- Fabp7 (fatty acid binding protein 7, brain): experiment (PMID 34586065)
- Glul (glutamate-ammonia ligase): experiment (PMID 34586065)
- Kcnj10 (potassium inwardly-rectifying channel, subfamily J, member 10): experiment (PMID 34586065)
